Organism: Homo sapiens
Source: Enrichr library GeneSigDB
Set type: gene signatures transcribed from tables of published papers
Resource: https://pubmed.ncbi.nlm.nih.gov/22110038/

Genes (12):
DLX1 DLX2 HOXA1 HOXA3 HOXA4 HOXA7 HOXA9 HOXB8 HOXB9 MEIS2 PBX2 PBX3

Gene list: 18668134-SuppTable8
Study: PMID:18668134
